# CTP synthase activity

Organism: Caenorhabditis elegans
Source: Gene Ontology annotations
Aspect: molecular function
Evidence codes: IBA biological aspect of ancestor; IEA electronic annotation

Catalysis of the reaction: ATP + UTP + glutamine + H20= ADP + phosphate + CTP + glutamate.

Genes annotated directly (1):
- ctps-1 (CTP synthase): enables, IEA; IBA

Identifier: GO:0003883
Parent terms: is a ligase activity, forming carbon-nitrogen bonds
